microRNA set: cerebral cortex radially oriented cell migration (GO:0021799)
Species: Rattus norvegicus
Database: miEAA, GO Annotations indirect mature

microRNAs (1):
- rno-miR-124-3p
